# Lymphoepithelioid lymphoma (clinical)

Organism: Homo sapiens
Source: DisGeNET, all sources
Class: Neoplastic Process

Score below 0.1, mostly text-mined (7):
- NOS1 (nitric oxide synthase 1)
- NOS2 (nitric oxide synthase 2)
- BCL3 (BCL3 transcription coactivator)
- BCR (BCR activator of RhoGEF and GTPase)
- MME (membrane metalloendopeptidase)
- TCF7 (transcription factor 7)
- LEF1 (lymphoid enhancer binding factor 1)

UMLS: C1621719
